Organism: Mus musculus
Source: DIANA-TarBase v9

Targets supported by HITS-CLIP (3):
- Ehbp1l1 (EH domain binding protein 1-like 1)
- Hipk3 (homeodomain interacting protein kinase 3)
- Lck (lck proto-oncogene, Src family tyrosine kinase)

microRNA: mmu-miR-3079-5p
